Organism: Rattus norvegicus
Source: Gene Ontology annotations
Aspect: biological process
Evidence codes: IBA biological aspect of ancestor; IEA electronic annotation; ISO sequence orthology; ISS sequence or structural similarity; NAS non-traceable author statement

Genes annotated directly (7):
- Fat1 (FAT atypical cadherin 1): involved in, ISO
- Pard3 (par-3 family cell polarity regulator): involved in, NAS PMID:9763423; IBA; ISO
- Pard6a (par-6 family cell polarity regulator alpha): involved in, ISO
- Dlg3 (discs large MAGUK scaffold protein 3): acts upstream of or within, ISO | involved in, IBA
- Prkci (protein kinase C, iota): involved in, IEA; ISO
- Mark2 (microtubule affinity regulating kinase 2): involved in, ISS; ISO
- Mtcl1 (microtubule crosslinking factor 1): involved in, IBA; ISO

Genes annotated directly: acts upstream of or within, ISO (6):
Arf4 Cdx2 Dlg5 Ilk Prickle2 Vangl2

Genes annotated directly: involved in, IBA (7):
- Pals1 (protein associated with LIN7 1, MAGUK p55 family member)
- Dlg2 (discs large MAGUK scaffold protein 2)
- Lrrc7 (leucine rich repeat containing 7)
- Erbin (erbb2 interacting protein)
- Crb1 (crumbs cell polarity complex component 1)
- Dlg1 (discs large MAGUK scaffold protein 1)
- Lrrc1 (leucine rich repeat containing 1)

Further genes annotated to more specific terms (22):
Camsap3 Cdc42 Crb2 Foxf1 Ift20 Lama1 Lhx2 Msn Myo9a Nherf1 Ophn1 Pdcd6ip Ptk7 Rhoa Sh3bp1 Spag6l Syne4 Tcf15 Ttc8 Wdr1 Wnt11 Wnt5a

GO term: establishment or maintenance of epithelial cell apical/basal polarity
Any cellular process that results in the specification, formation or maintenance of the apicobasal polarity of an epithelial cell.
Identifier: GO:0045197
Parent terms: is a establishment or maintenance of apical/basal cell polarity
Child terms with annotated genes: establishment of epithelial cell apical/basal polarity (18); maintenance of epithelial cell apical/basal polarity (6)
